Organism: Caenorhabditis elegans
Source: WormEnrichr library GO Biological Process 2018
Set type: genes annotated to a Gene Ontology biological process

Genes (41):
- abi-1 (SH3 domain-containing protein)
- cam-1 (Tyrosine-protein kinase receptor cam-1)
- ced-10 (Ras-related protein ced-10)
- ceh-10 (Homeobox protein ceh-10)
- cfz-2 (Frizzled-2)
- cle-1 (Collagen alpha-1(XVIII) chain;Endostatin domain-containing protein;Fibronectin type-III domain-containing protein)
- cwn-1 (Protein Wnt-1)
- cwn-2 (Protein Wnt-2)
- egl-20 (Protein Wnt)
- egl-46 (Transcription factor egl-46)
- eor-1 (C2H2-type domain-containing protein;Zinc finger protein)
- eor-2 (EOR-2)
- epi-1 (Laminin-like protein epi-1)
- gpn-1 (GlyPicaN)
- ham-1 (Stork-head box protein ham-1)
- hch-1 (Zinc metalloproteinase nas-34)
- hlh-14 (Helix-loop-helix protein 14)
- ina-1 (Integrin alpha ina-1)
- kal-1 (WAP-type 'four-disulfide core)
- lin-17 (Frizzled-4)
- lin-18 (Inactive tyrosine-protein kinase RYK)
- lin-44 (Abnormal cell lineage protein 44)
- mig-1 (Frizzled-4)
- mig-10 (Abnormal cell migration protein 10)
- mig-2 (Ras-related C3 botulinum toxin substrate 1;Signal recognition particle protein)
- mig-21 (Abnormal cell migration protein 21)
- mig-5 (Segment polarity protein dishevelled homolog mig-5)
- mom-2 (Protein mom-2)
- mom-5 (Protein mom-5)
- nid-1 (Nidogen)
- pix-1 (SH3 domain-containing protein)
- ptp-3 (Tyrosine-protein phosphatase Lar-like;protein-tyrosine-phosphatase)
- rac-2 (Ras-related protein rac-2)
- rin-1 (Protein kinase domain-containing protein;Protein sprint;Rab-GAP TBC domain-containing protein;SH2 domain-containing protein;TLDc domain-containing protein;VPS9 domain-containing protein)
- sax-3 (Protein sax-3)
- slt-1 (Slit homolog 1 protein)
- unc-39 (Homeobox protein unc-39)
- unc-40 (Netrin receptor unc-40)
- unc-73 (CRAL-TRIO domain-containing protein;DH domain-containing protein;Rho guanine nucleotide exchange factor 26;Triple functional domain protein)
- vab-8 (Kinesin-like protein vab-8)
- wve-1 (WH2 domain-containing protein;Wiskott-Aldrich syndrome protein family member)

Set: neuron migration (GO:0001764)
